# viral tegument

Organism: Homo sapiens
Source: Harmonizome dataset COMPARTMENTS Text-mining Protein Localization Evidence Scores
Set type: cellular component
Association: protein-cellular component associations from automated text-mining of biomedical literature
Measurement: association by text-mining

A structure lying between the capsid and envelope of a virus, varying in thickness and often distributed asymmetrically. (Gene Ontology, GO_0019033)

Genes (34):
- EIF3M (eukaryotic translation initiation factor 3 subunit M)
- PUS3 (pseudouridine synthase 3)
- PFAS (phosphoribosylformylglycinamidine synthase)
- DAXX (death domain associated protein)
- HTR1F (5-hydroxytryptamine receptor 1F)
- HSPB7 (heat shock protein family B (small) member 7)
- ZNF79 (zinc finger protein 79)
- GOLGA3 (golgin A3)
- GYPC (glycophorin C (Gerbich blood group))
- BICD1 (BICD cargo adaptor 1)
- RRM2B (ribonucleotide reductase regulatory TP53 inducible subunit M2B)
- CYCS (cytochrome c, somatic)
- RBSN (rabenosyn, RAB effector)
- USH2A (usherin)
- RNASEL (ribonuclease L)
- TAF8 (TATA-box binding protein associated factor 8)
- NUP214 (nucleoporin 214)
- GSTA3 (glutathione S-transferase alpha 3)
- GSTA2 (glutathione S-transferase alpha 2)
- GSTA4 (glutathione S-transferase alpha 4)
- GSTA1 (glutathione S-transferase alpha 1)
- ATXN3 (ataxin 3)
- FEN1 (flap structure-specific endonuclease 1)
- UNG (uracil DNA glycosylase)
- JAG2 (jagged canonical Notch ligand 2)
- DCTN2 (dynactin subunit 2)
- NECTIN1 (nectin cell adhesion molecule 1)
- WRN (WRN RecQ like helicase)
- IRF1 (interferon regulatory factor 1)
- TRAF6 (TNF receptor associated factor 6)
- PI3 (peptidase inhibitor 3)
- RAB3A (RAB3A, member RAS oncogene family)
- CR1 (complement C3b/C4b receptor 1 (Knops blood group))
- ANXA2 (annexin A2)
